# Klf3 (Kruppel-like transcription factor 3 (basic)) (part 4 of 4)

Organism: Mus musculus
Source: UniBind robust binding sites
Method: ChIP-seq peaks with a well-placed motif match, within 1000 bases of a transcription start site; from most of the collection's experiments

Genes with a site, most supported first, continued:
Ss18, Kctd1, B4galt6, Garem1, Nol4, ENSMUSG00000086287, Zfp24, Galnt1, Elp2, Fhod3, ENSMUSG00000054745, Sft2d3, Lims2, Bin1, ENSMUSG00000097413, Epb41l4aos, Gm23639, Gm10548, Srp19, Fam13b, Sil1, Gm50149, Ankhd1, Zmat2, Pcdhb22,
Pcdhgc3, Hdac3, Rell2, Dele1, 1700086O06Rik, Nr3c1, Yipf5, Sh3rf2, Lars1, Mcc, A930012L18Rik, Pggt1b, Ticam2, Sema6a, Dtwd2, Gm16283, Dmxl1, ENSMUSG00000086600, Hsd17b4, Gm41724, Snx24, Ppic, Gm33732, Zfp608, Gm4221,
Gramd2b, Isoc1, Hmgxb3, Slc26a2, ENSMUSG00000093026, Mir378a, Ppargc1b, Arhgef37, Gm26972, Txnl1, Wdr7, Onecut2, Gm50352, ENSMUSG00000114210, Malt1, Lman1, Impa2, Cidea, B430212C06Rik, Spire1, Psmg2, Cep76, Ptpn2, Ldlrad4, Poli,
Smad4, Elac1, Me2, Ska1, Myo5b, Lipg, Rpl17, Gm23301, Gm26202, Snord58b, Dym, ENSMUSG00000118164, Zbtb7c, Hdhd2, Atp5f1a, Pstpip2, Gm18978, Pard6g, Zfp236, Gm10524, Socs6, Gm45871, Mrpl21, Ighmbp2, Lrp5,
ENSMUSG00000024869, Gm16312, Nudt8, 4833408A19Rik, Mir6985, Ssh3, Grk2, Kdm2a, Rhod, A930001C03Rik, Rbm4b, Rbm4, Peli3, Tmem151a, Cnih2, Rab1b, Cst6, Sart1, ENSMUSG00000117959, Ccdc85b, Ctsw, Rnaseh2c, Sipa1, Map3k11, Pcnx3,
Gm50315, Ehbp1l1, Gm16538, ENSMUSG00000098462, Frmd8, Slc25a45, Tigd3, Syvn1, Sac3d1, Gpha2, Atg2a, Ehd1, Gm14963, Cdc42bpg, Rasgrp2, Prdx5, Trmt112, Catsperz, Vegfb, Stip1, Macrod1, Rcor2, Mir6991, Rtn3, Snord22,
Gm24453, Gm23246, Gm22744, Gm22680, Wdr74, Nxf1, Polr2g, Hnrnpul2, Snora57, 1810009A15Rik, Mir5136, Gm49416, Fads2, Fads1, Dagla, Sdhaf2, Cpsf7, A430093F15Rik, Tmem132a, Ccdc86, Stx3, Ostf1, Nmrk1, D030056L22Rik, Rorb,
Cemip2, 2410080I02Rik, Klf9, Mamdc2, Fxn, Pabir1, Pip5k1b, ENSMUSG00000117979, Dock8, Kank1, D930032P07Rik, Glis3, Plpp6, Spata6l, Ak3, Insl6, Cd274, Ric1, A930007I19Rik, Ranbp6, Asah2, Minpp1, Gm54639, Papss2, Atad1,
Acta2, Lipa, Rpp30, Gm47735, Tnks2, Fgfbp3, Btaf1, Marchf5, Cpeb3, Hhex, Gm38345, Exoc6, Tbc1d12, Hells, Sorbs1, Entpd1, Ccnj, Zfp518a, Mir8092, Tm9sf3, Lcor, Frat2, Pgam1, Morn4, Pi4k2a,
Marveld1, Zfyve27, Pyroxd2, Entpd7, Dnmbp, Chuk, Cwf19l1, Ndufb8, Btrc, ENSMUSG00000114673, Oga, Pitx3, Psd, Fbxl15, Slc68a1, Sufu, Borcs7, Nt5c2, Neurl1a, Slk, Gsto1, Cfap58, ENSMUSG00000097636, Smc3, Gm50402,
Pdcd4, Acsl5, Tcf7l2, Casp7, Ccdc186, Afap1l2, Fhip2a, B230217O12Rik, Gfra1, Pdzd8, Emx2, Emx2os, Rab11fip2, ENSMUSG00000091378, Sfxn4, Fam171a1, Rpp38, Meig1, Fam107b, Sephs1, Phyh, Camk1d, Dhtkd1, Usp6nl, ENSMUSG00000118578,
Gata3, Atp5f1c, Kin, Sfmbt2, Gm13293, Pter, Hacd1, Cacnb2, ENSMUSG00000075525, Skida1, Mllt10, Commd3, Bmi1, Enkur, Thnsl1, Apbb1ip, Ehmt1, Arrdc1, Nsmf, ENSMUSG00000092845, Gm13387, Nrarp, Tor4a, Ndor1, Tmem203,
Abca2, Paxx, Ubac1, Tmem250, Lhx3, Notch1, Egfl7, Gm20532, Agpat2, Dipk1b, Snora17, Surf6, Med22, Rpl7a, Gm23969, Surf4, Stkld1, Cacfd1, AA645442, Vav2, Brd3os, Wdr5, Gm25541, Gm13421, Rxra,
Ppp1r26, Gtf3c5, ENSMUSG00000078061, Ak8, Spaca9, Cercam, Phyhd1, Sh3glb2, ENSMUSG00000075416, Prrx2, Tor1b, Fnbp1, Prdm12, ENSMUSG00000085224, Qrfp, Nup214, Pomt1, ENSMUSG00000086216, Dnm1, Eeig1, Dpm2, St6galnac4, Ak1, Sh2d3c, Mvb12b,
Pbx3, Mapkap1, Gapvd1, Hspa5, Phf19, Gm13448, Rab14, Stom, ENSMUSG00000081421, Ttll11, Lhx6, Ptgs1, Strbp, Dennd1a, Lhx2, Nek6, ENSMUSG00000108210, Wdr38, ENSMUSG00000085755, Arpc5l, Scai, Ppp6c, Zeb2, Zeb2os, ENSMUSG00000098566,
Gm13470, Acvr2a, Orc4, Mbd5, Kif5c, Rbm43, Rif1, Cacnb4, Fmnl2, ENSMUSG00000084938, 4930555B11Rik, Acvr1, Upp2, Tanc1, Wdsub1, Ly75, Rbms1, Tank, Gca, Grb14, Cobll1, ENSMUSG00000086881, Ttc21b, Dhrs9, Fastkd1,
Klhl23, Mettl5, ENSMUSG00000085735, Gorasp2, Gm26558, Tlk1, Hat1, Metap1d, Dlx2, Itga6, Map3k20, Sp3, Ola1, Sp9, Gpr155, ENSMUSG00000087176, Wipf1, Mtx2, Osbpl6, Sestd1, Ube2e3, Dnajc10, Zc3h15, Calcrl, Ctnnd1,
ENSMUSG00000097187, Timm10, Slc43a1, Rtn4rl2, Ptprj, Fnbp4, Psmc3, Gm13778, Slc39a13, Madd, Ddb2, Arfgap2, Cstpp1, Lrp4, Ckap5, Dgkz, Creb3l1, ENSMUSG00000087018, Large2, Chst1, Prdm11, Accs, Alkbh3os1, Ttc17, 2810002D19Rik,
Traf6, Ldlrad3, Trim44, Abtb2, Caprin1, Fbxo3, 4931422A03Rik, Cd59a, Depdc7, Qser1, Prrg4, Dnajc24, ENSMUSG00000074981, Kcna4, Kif18a, Bdnf, Lin7c, Ccdc34, Emc4, Fmn1, ENSMUSG00000085448, Grem1, Gm28183, 4930412B13Rik, Thbs1,
Fsip1, Gpr176, Eif2ak4, Bub1b, Ccdc9b, Disp2, Ivd, Bahd1, Chst14, Ccdc32, Rad51, Rmdn3, Gchfr, Spint1, Rhov, Dll4, Rtf1, Itpka, Mapkbp1, Snap23, Ubr1, Tubgcp4, Zscan29, Trp53bp1, Ppip5k1,
Eif3j1, ENSMUSG00000104603, Duoxa1, Shf, Slc30a4, ENSMUSG00000087017, Sqor, Sema6d, Myef2, Gabpb1, ENSMUSG00000098024, Usp8, Blvra, Kcnip3, Mrps5, Zfp661, Bub1, Bcl2l11, Mertk, Ttl, ENSMUSG00000087151, Chchd5, Slc20a1, Gm56350, Sirpa,
Snrpb, Ddrgk1, Slc4a11, Hspa12b, Cenpb, Mavs, Rnf24, Smox, Slc23a2, Gm14051, Gpcpd1, Shld1, Mcm8, Trmt6, Gm36967, Btbd3, Ndufaf5, Esf1, Macrod2, Ovol2, ENSMUSG00000084837, ENSMUSG00000001768, Naa20, Insm1, Kiz,
Xrn2, Gzf1, Abhd12, Ninl, Nanp, Tmem74b, Srxn1, Tbc1d20, Rbck1, 1700030C14Rik, H13, Tpx2, Hck, Nol4l, Dnmt3b, ENSMUSG00000079000, Snta1, 1700003F12Rik, E2f1, Pxmp4, Zfp341, ENSMUSG00000097602, Chmp4b, Ahcy, ENSMUSG00000109877,
Trpc4ap, Procr, Mmp24, Uqcc1, Spag4, Cpne1, Rbm12, Gm28036, Nfs1, Romo1, Rbm39, Epb41l1, Gm14224, Myl9, Tgif2, 5730471H19Rik, Rab5if, 5430405H02Rik, Dsn1, Samhd1, Rpn2, Mroh8, Manbal, Nnat, Blcap,
Tgm2, Ralgapb, Actr5, Plcg1, Chd6, Gm45447, Srsf6, Sgk2, Pkig, Ada, Sys1, Gm14302, Gm20458, Dbndd2, Pigt, Zswim1, Ctsa, Neurl2, Ncoa5, Zfp663, Trp53rka, Slc2a10, ENSMUSG00000085274, Zmynd8, ENSMUSG00000085129,
Prex1, Trp53rkb, Cse1l, Stau1, B4galt5, Spata2, Snai1, Gm11476, Ube2v1, Cebpb, ENSMUSG00000092849, Pard6b, Adnp, Zfp217, Vapb, Gnas, Ctsz, Prelid3b, Gm14418, Ppp1r3d, Fam217b, Hrh3, Adrm1, Cables2, Mir124a-3,
ENSMUSG00000098051, Gmeb2, Zgpat, Arfrp1, Zbtb46, Uckl1, Prpf6, Rgs19, Polr3k, Pex2, Gm23592, Il7, Hey1, Zbtb10, Zfp704, Fabp12, Impa1, Zfand1, Lrrcc1, E2f5, Ythdf3, Pde7a, Hltf, Gyg1, Tbl1xr1,
Gm43672, Eif5a2, 1700112D23Rik, Rpl22l1, ENSMUSG00000103827, ENSMUSG00000085702, Phc3, Prkci, Gnb4, Actl6a, Fxr1, Gm43077, Dnajc19, Mccc1, Mccc1os, Exosc9, Bbs7, Fat4, Intu, Abhd18, 6430590A07Rik, Pcdh10, 2610316D01Rik, Pcdh18, 4930577N17Rik,
Naa15, Setd7, Gm20402, Cog6, Exosc8, Alg5, Smad9, Rfxap, Gm42607, Serp1, Eif2a, Mme, Ssr3, ENSMUSG00000048916, Mlf1, Gm17402, Lxn, ENSMUSG00000103718, Ift80, Smc4, Kpna4, Ppm1l, B3galnt1, Nmd3, Rxfp1,
ENSMUSG00000056023, Plrg1, Tmem131l, Trim2, ENSMUSG00000074513, Lrba, Gm37855, Etv3, Arhgef11, ENSMUSG00000093230, Prcc, Mettl25b, Isg20l2, Crabp2, Mef2d, Glmp, Mir7011, Mir1905, Lamtor2, Ssr2, Rusc1, ENSMUSG00000105654, Clk2, Scamp3, Thbs3,
Muc1, Slc50a1, Efna1, ENSMUSG00000086389, Efna4, ENSMUSG00000097004, Adam15, Ube2q1, 4632404H12Rik, Il6ra, Gm42809, Hax1, Gm19710, Rab13, Rps27, Snapin, S100a13, S100a1, S100a7a, Crct1, Tdrkh, ENSMUSG00000097515, Gm42463, Mrpl9, Oaz3,
Snx27, Tuft1, ENSMUSG00000085250, Pi4kb, Zfp687, Golph3l, Gm42671, Rprd2, Prpf3, Gm26594, Plekho1, H2ac18, Gm20634, Gm20633, ENSMUSG00000105610, H4c14, Gm38227, ENSMUSG00000064796, Gm21960, Terc, ENSMUSG00000098392, Ankrd35, Rnf115, Polr3c, Gphr,
Gja5, Phgdh, Tbx15, Atp1a1, Slc22a15, Ngf, Tspan2, Tspan2os, Csde1, Trim33, Gm43260, Magi3, Slc16a1, Rap1a, Kcnc4, Strip1, ENSMUSG00000078604, Gstm5, 4933431E20Rik, Gm12500, Atxn7l2, Sort1, Gm12523, Psrc1, Gm12522,
Cfap276, Elapor1, ENSMUSG00000088185, Wdr47, Prmt6, ENSMUSG00000105509, Extl2, Slc30a7, Cdc14a, Rtca, Slc35a3, Snx7, Ptbp2, ENSMUSG00000057359, Mir760, ENSMUSG00000105057, Gm4610, Gm42836, Pde5a, Usp53, Ndst3, Tram1l1, Ank2, Alpk1, Casp6,
Ostc, Rpl34, Gm42997, Lef1, Cyp2u1, ENSMUSG00000097761, Dkk2, Npnt, Cenpe, Slc39a8, Ddit4l, Dnajb14, Tspan5, Rap1gds1, Unc5c, ENSMUSG00000089737, Gbp2, Gm43445, Selenof, Hs2st1, Clca3a1, ENSMUSG00000106361, Ddah1, Syde2, Ssx2ip,
Spata1, Adgrl2, Gm43573, ENSMUSG00000105698, ENSMUSG00000084343, Nexn, Usp33, Zzz3, Ak5, Pigk, Cryz, Tyw3, Zranb2, ENSMUSG00000105834, Ankrd13c, Srsf11, Lrrc40, Gm43362, Depdc1a, Wls, Tmem68, Tgs1, Fam110b, Ubxn2b, Nsmaf,
Chd7, Trp53inp1, Ccne2, Rad54b, Gem, ENSMUSG00000085027, Runx1t1, Otud6b, Tmem64, Osgin2, Gm11864, Ggh, Nkain3, Usp45, Coq3, Faxc, Fbxl4, ENSMUSG00000046219, Gm11906, Bach2, Rigi, Topors, Ndufb6, Nfx1, Nol6,
Ube2r2, Enho, Gm12406, Arid3c, Sigmar1, Galt, Pigo, ENSMUSG00000096974, Npr2, ENSMUSG00000092675, Fam221b, Tmem8b, Hrct1, Reck, Clta, Fbxo10, Tmod1, Trim14, Gm16731, Galnt12, Tgfbr1, Alg2, Sec61b, Msantd3, Tmeff1,
Smc2, Smc2os, Abca1, Lexis1, Fktn, ENSMUSG00000081504, Rad23b, Klf4, Gm12511, ENSMUSG00000082613, Ctnnal1, Lpar1, Ptgr1, Gng10, Ugcg, Ptbp3, ENSMUSG00000046145, E130308A19Rik, Inip, Rnf183, Hdhd3, Alad, Rgs3, ENSMUSG00000085223, Akna,
Tnc, Trim32, Tle1, C630043F03Rik, Ptprd, Mpdz, Zdhhc21, Psip1, Bnc2, Cntln, Rraga, Acer2, Mllt3, Gm12631, Hacd4, Klhl9, Gm26566, ENSMUSG00000073809, Gm13286, ENSMUSG00000086074, Gm49890, Mtap, Gm12608, ENSMUSG00000098669, ENSMUSG00000052767,
Jun, Cyp2j6, Nfia, Tm2d1, ENSMUSG00000088548, Patj, Dock7, Alg6, Pgm1, 0610043K17Rik, Slc35d1, Oma1, Prkaa2, Plpp3, Usp24, Dhcr24, Yipf1, Lrp8, Lrp8os3, Echdc2, Coa7, Zfyve9, Nrdc, Rnf11, Bend5,
Trabd2b, Stil, Efcab14, Dmbx1, Faah, Lurap1, Tspan1, ENSMUSG00000028698, Mast2, Ipp, Hpdl, ENSMUSG00000094405, Eri3, Slc6a9, Ccdc24, B4galt2, Gm12841, Atp6v0b, Ipo13, Artn, Ptprf, Ybx1, Foxj3, Frg2f1, Scmh1,
Exo5, Smap2, Mycl, Ppie, ENSMUSG00000087307, Mycbp, Pou3f1, ENSMUSG00000098760, Fhl3, Inpp5b, Gnl2, Eva1b, Map7d1, Trappc3, Ago4, 5730409E04Rik, Tmem35b, Gja4, Col16a1, ENSMUSG00000085517, Nkain1, Srsf4, Ythdf2, Rab42, Rcc1,
Xkr8, Ppp1r8, Gpr3, Map3k6, Tmem222, Wdtc1, ENSMUSG00000086850, Nudc, Gpn2, Rps6ka1, Hmgn2, Dhdds, Selenon, Srrm1, Rcan3, Nipal3, Ifnlr1, Hmgcl, Id3, E2f2, Asap3, Tcea3, ENSMUSG00000066178, Kdm1a, Ephb2,
Zbtb40, Wnt4, Hspg2, Usp48, Rap1gap, Rap1gapos, ENSMUSG00000078519, Kif17, Pink1, ENSMUSG00000098364, Otud3, Nbl1, Capzb, Akr7a5, Slc66a1, Mrto4, Emc1, Iffo2, Gm21969, Mir7020, Arhgef10l, ENSMUSG00000086159, Fbxo42, ENSMUSG00000103366, Spen,
Fblim1, Tmem82, Plekhm2, Ddi2, Casp9, Efhd2, Gm29367, Fhad1, Dhrs3, Vps13d, Tnfrsf1b, ENSMUSG00000082779, Nppb, Mad2l2, Fbxo44, Fbxo2, Cenps, Lzic, Nmnat1, Spsb1, Zbtb48, Nol9, Tas1r1, Espn, Kcnab2,
Nphp4, A430005L14Rik, Smim1, Tprg1l, Tnfrsf14, Pank4, Pex10, Slc35e2, Cdk11b, Gm16023, Vwa1, Mrpl20, Dvl1, Ints11, Cptp, Agrn, AW011738, Plekhn1, Cdk6, Pex1, Rbm48, Akap9, Fzd1, Steap2, Sri,
Crot, ENSMUSG00000099209, Gm37153, Tmem243, Cacna2d1, Ptpn12, Napepld, ENSMUSG00000088359, Gm43566, Pus7, Tomm7, Snhg26, Klhl7, Kcnh2, ENSMUSG00000086769, Slc4a2, Galnt11, ENSMUSG00000054116, Actr3b, Gm43611, Rbm33, Rnf32, Nom1, Ube3c, Dnajb6,
ENSMUSG00000053121, Il6, Dpysl5, Tmem214, Khk, Cgref1, Abhd1, Preb, Cad, Mpv17, Zfp513, Krtcap3, Fndc4, Slc4a1ap, Supt7l, Gm10463, Yes1, ENSMUSG00000107277, Gm43852, Depdc5, Fgfr3, Mxd4, Zfyve28, Cfap99, Htt,
Rgs12, Mir3097, Gm43791, Lrpap1, Acox3, Sh3tc1, Ablim2, Afap1, Sorcs2, Bloc1s4, Gm43701, Evc, Zfp518b, Nkx3-2, Bod1l, Gm43020, Fbxl5, Gm43182, Lcorl, ENSMUSG00000105459, Slit2, Sepsecs, Zcchc4, Smim20, Stim2,
Rell1, Tbc1d1, C030018K13Rik, Klhl5, Gm42725, Pds5a, Atp8a1, Gm5108, Guf1, ENSMUSG00000107291, Gnpda2, Atp10d, Tec, Gm42572, 1700071G01Rik, Gm42571, Fryl, Ociad1, Dcun1d4, Rasl11b, Chic2, Gm42803, Tmem165, Exoc1, Cep135,
Cracd, ENSMUSG00000103529, ENSMUSG00000106282, Uba6, Tmprss11b, Utp3, Grsf1, Mob1b, Gm9958, Ankrd17, Cxcl1, Mthfd2l, Ereg, Rchy1, Thap6, Shroom3, 2010109A12Rik, Ccni, Fras1, Bmp2k, Gm9484, Antxr2, Gm42759, ENSMUSG00000045238, ENSMUSG00000089809,
Gm17092, Enoph1, ENSMUSG00000088742, Abraxas1, Gm43514, ENSMUSG00000087611, Cds1, Wdfy3, ENSMUSG00000106492, Nudt9, Gm43545, Pkd2, ENSMUSG00000105826, Zfp326, ENSMUSG00000099061, Gm29464, Gm43592, Evi5, Dipk1a, Ccdc18, Tmed5, Pigg, Gm43081, ENSMUSG00000072769, Tmem271rt,
Dgkq, Idua, Fgfrl1, ENSMUSG00000106028, Crlf2, Galnt9, Ddx51, Noc4l, Mn1, ENSMUSG00000105376, Gm26953, ENSMUSG00000098395, Srrd, Hps4, ENSMUSG00000105735, 2900026A02Rik, Mir7028, 2210016L21Rik, Sppl3, Unc119b, Mlec, Cabp1, Pop5, Rnf10, Triap1,
Gatc, Cox6a1, ENSMUSG00000107288, Msi1, Gm43231, ENSMUSG00000086849, Rplp0, Bicdl1, Gm14508, Hspb8, Srrm4, Pebp1, Vsig10, ENSMUSG00000072688, Gm15727, Wsb2, Fbxo21, ENSMUSG00000088085, Gm43274, Tbx3, Oas3, Gm43069, Ptpn11, Rpl6, Gm26205,
Trafd1, Gm42020, Acad10, Brap, Gm42748, Tctn1, Pptc7, Atp2a2, Ift81, Kdm2b, Orai1, ENSMUSG00000106555, 4932422M17Rik, Bcl7a, ENSMUSG00000087336, Vps33a, Clip1, Gm43797, Ccdc62, Hip1r, Arl6ip4, Pitpnm2, Cdk2ap1, Rilpl1, Gm43034,
Gtf2h3, Eif2b1, Scarb1, Dhx37, Gm43752, Bri3bp, Sfswap, ENSMUSG00000104873, Tpst1, Gm42467, Galnt17, Gtf2ird2, Gtf2ird1, Gm42882, Mir7228, Eif4h, ENSMUSG00000072573, Cldn4, Stx1a, Vps37d, Rhbdd2, ENSMUSG00000088188, Polr2j, Orai2, Prkrip1,
Sh2b2, Cux1, Cldn15, Trim56, Mir8116, ENSMUSG00000106237, Tfr2, ENSMUSG00000081228, Ppp1r35, Cyp3a13, Zfp113, Mblac1, Lamtor4, Zfp157, Gm38232, Prkar1b, ENSMUSG00000086873, Adap1, Ints1, Ttyh3, Iqce, Amz1, Wipi2, Tnrc18, Rbakdn,
Kdelr2, Gm20635, Daglb, Cyth3, ENSMUSG00000097287, Bhlha15, Arpc1a, Atp5mf, Rasl11a, Gtf3a, Gm43460, Gm43461, Flt1, Slc7a1, Ubl3, 8430423G03Rik, Gm15406, Medag, Brca2, Pds5b, Pon2, Pdk4, Dync1i1, Slc25a13, C1galt1,
Mios, Rpa3, Umad1, Gm45062, Glcci1, Ica1, Phf14, Gpr85, Mdfic, Met, Capza2, Tspan12, Gm30270, Ptprz1, Zfp800, Arf5, Hilpda, ENSMUSG00000104796, Irf5, Ahcyl2, Ube2h, 1700095J07Rik, Mir29a, 2210408F21Rik, Podxl,
Akr1b1, Gm14547, Agbl3, Cyren, Wdr91, Fam180a, Creb3l2, Trim24, D630045J12Rik, Zc3hav1l, Fmc1, Tbxas1, Hipk2, Mkrn1, Gm10244, Adck2, Ndufb2, Gm16272, Braf, Dennd11, Zyx, 2010310C07Rik, Tcaf2, Arhgef5, Gm44731,
Pdia4, Zfp282, Zfp777, ENSMUSG00000092928, Zfp467, Lrrc61, Repin1, Gm44965, Tmem176a, Tmem176b, Pals2, Spmip4, Nfe2l3, Snx10, Creb5, ENSMUSG00000086946, Scrn1, Plekha8, Znrf2, Nod1, Mindy4, Lsm5, Fkbp9, Abcg2, Herc3,
Ccser1, ENSMUSG00000097924, Gng12, ENSMUSG00000053442, Thnsl2, Rnf103, St3gal5, Atoh8, 0610030E20Rik, Vamp5, Vamp8, Ggcx, Kcmf1, Mir7040, Aup1, Htra2, Tlx2, Mogs, Ino80b, Mob1a, Tet3, B230319C09Rik, Vax2, Vax2os, ENSMUSG00000098848,
Tex261, Dysf, ENSMUSG00000107926, Cyp26b1, Cct7, Pradc1, Alms1, Timcc, Snrnp27, Aak1, 2610306M01Rik, Nfu1, Prokr1, Rab43, Copg1, Hmces, Gm26636, Gm5577, H1f10, ENSMUSG00000106591, Rpn1, ENSMUSG00000108010, Eefsec, ENSMUSG00000107561, 4933427D06Rik,
Klf15, Iqsec1, Gm44105, Gm44002, Prickle2, Slc25a26, Tmf1, Arl6ip5, Foxp1, Gm20696, Eif4e3, Shq1, Gxylt2, Ppp4r2, Pdzrn3, Setmar, Itpr1, Lmcd1, Thumpd3, Gm43868, Brpf1, Gm43935, Camk1, Il17rc, Creld1,
Brk1, Irak2, Gm43912, Tsen2, Mkrn2, Cand2, Tmcc1, Zfand4, Gm44103, Csgalnact2, Ret, Zfp9, Ankrd26, Cacna1c, Adipor2, Wnk1, Usp18, Phc1, Pex5, C1rl, Lpcat3, Phb2, Emg1, Grcc10, Rnu7,
Gm45234, Tpi1, Cdca3, Usp5, P3h3, ENSMUSG00000055818, ENSMUSG00000065765, Mrpl51, Ncapd2, ENSMUSG00000030337, Tapbpl, Ltbr, ENSMUSG00000101191, Tspan9, ENSMUSG00000056771, Rhno1, Fkbp4, Gm10069, ENSMUSG00000107946, Clec2g, Smim10l1, Lrp6, Borcs5, Dusp16, Lockd,
Plekha5, Aebp2, Recql, Golt1b, Cmas, Etnk1, Gm43909, Bhlhe41, ENSMUSG00000085355, Ndufa3, Rps9, Leng9, Rdh13, Gm15494, Ppp1r12c, Ppp6r1, Gm44878, Brsk1, Ube2s, Ssc5d, Zfp580, Zfp787, Gm45841, Gm36371, Zfp444,
Clcn4, Mir5620, Zfp446, Ube2m, Kptn, Inafm1, Bbc3, Sae1, Tmem160, Gm29443, Gm44589, Ap2s1, Ppp5c, Nova2, Dmwd, Rtn2, Ercc1, Klc3, Mark4, Gm45167, Gemin7, Relb, Gm16184, Plaur, Zfp428,
Phldb3, Arhgef1, Zfp574, Erf, Tgfb1, Hnrnpul1, Egln2, Numbl, ENSMUSG00000084974, Ltbp4, Sptbn4, Blvrb, Akt2, Map3k10, Zfp60, Zfp974, Psmc4, Dyrk1b, Rps16, ENSMUSG00000077711, Fam98c, ENSMUSG00000099098, Spred3, Psmd8, Ppp1r14a,
Dpf1, Zfp84, ENSMUSG00000063623, Zfp82, Gm26920, Zfp566, Zfp260, Alkbh6, Lrfn3, Kmt2b, Mir3569, 2200002J24Rik, Tmem147, Tmem147os, Gm17077, Lsr, Fam187b, Lgi4, Gpi1, Garre1, Pepd, Cebpa, Gm45091, Rhpn2, Ankrd27,
Rgs9bp, Dpy19l3, Zfp507, E130304I02Rik, Tshz3, 1600014C10Rik, Plekhf1, Pop4, Gm28453, Zfp939, ENSMUSG00000046372, Gm44573, Gm33989, Etfb, Etfbl, Vrk3, Zfp473, Pnkp, Ap2a1, Bcl2l12, Prr12, Rcn3, Gm45669, Rps11, Rpl13a,
Slc17a7, Gfy, Dkkl1, Tead2, Rpl14-ps1, Trpm4, Ntf5, Lhb, Ftl1, ENSMUSG00000110350, Nucb1, Bcat2, Grin2d, Kdelr1, Sergef, Tmem86a, Gm45474, Nav2, Prmt3, Svip, Nipa1, Herc2, Gm34121, Ube3a, Gm27252,
Klf13, Mir211, Tjp1, Tars3, Tm2d3, Selenos, Gm45081, Gm10974, Lrrk1, ENSMUSG00000109329, Lrrc28, Igf1r, ENSMUSG00000108427, Chd2, Slco3a1, Klhl25, Aen, Isg20, Kif7, Zfp710, Gm45203, Sema4b, Cib1, Gdpgp1, Vps33b,
Rccd1, Blm, Crtc3, Zfp592, Gm44899, Cpeb1, ENSMUSG00000109401, Ap3b2, Whamm, Btbd1, Gm20744, Adamtsl3, Mex3b, Stard5, Gm16638, Mesd, Gm49493, Arnt2, Me3, ENSMUSG00000092071, Tmem126b, Ccdc90b, Pcf11, Gm15416, Nars2,
C230038L03Rik, Gab2, Rsf1, Aamdc, Aqp11, Omp, Capn5, Thap12, ENSMUSG00000086477, Map6, Rps3, Snord15a, Neu3, Rnf169, Lipt2, Pgm2l1, Gm34821, Ppme1, C2cd3, Ucp2, P2ry2, Fchsd2, ENSMUSG00000110239, ENSMUSG00000073985, Pgap2,
Nup98, Trim6, Trim34a, Smpd1, Apbb1, Trim3, Arfip2, ENSMUSG00000089847, Gm45799, Taf10, Rpl27a, Snora3, Akip1, Ascl3, Gm21123, Eif4g2, Zbed5-ps, Galnt18, Usp47, Parva, Btbd10, Rras2, 1110004F10Rik, ENSMUSG00000087621, Rps13,
Gm44777, Smg1, 4930583K01Rik, Syt17, Gde1, Vps35l, ENSMUSG00000108979, Rexo5, Eri2, Ldaf1, ENSMUSG00000109445, Eef2k, Rbbp6, ENSMUSG00000108452, Arhgap17, Il4ra, Sbk1, Sh2b1, Eif3c, Gm25579, Bola2, Slx1b, Ino80e, Hirip3, Taok2,
Tmem219, Kctd13, Cdipt, Cdiptos, Zfp771, Dctpp1, Zfp689, B130055M24Rik, Fbrs, Srcap, 1700008J07Rik, Phkg2, Gm28198, Zfp629, Ctf1, Orai3, Stx4a, Zfp646, Gm21974, Vkorc1, Armc5, Rusf1, Rgs10, Bag3, Mcmbp,
Nsmce4a, Tacc2, Plekha1, ENSMUSG00000086108, Oat, Zranb1, Dock1, Mki67, Mgmt, Ebf3, Glrx3, Ppp2r2d, Mapk1ip1, Stk32c, Lrrc27, Gm45328, Pwwp2b, Inpp5a, Gm16201, Gm45785, Ifitm3, Ifitm6, B4galnt4, Ptdss2, Hras,
Lrrc56, Tmem80, Deaf1, Slc25a22, Tspan4, Polr2l, Chid1, Ctsd, Syt8, Lsp1, Tspan32os, Trpm5, Kcnq1ot1, Gm37364, Nap1l4, Cars1, ENSMUSG00000086828, Nadsyn1, Dhcr7, Ppfia1, Fadd, Pex11g, Zfp358, Xab2, Pet100,
ENSMUSG00000074482, Evi5l, Map2k7, Gm49320, Ctxn1, Ccl25, Elavl1, Arglu1, Mir7654, Col4a1, Col4a2, ENSMUSG00000096957, Rab20, Gm45592, Arhgef7, Tubgcp3, 4931415C17Rik, Mcf2l, Cul4a, Pcid2, Tfdp1, Cdc16, Champ1, Agpat5, Gm21769,
Vps36, Thsd1, Slc25a15, 1810012K16Rik, Vdac3, Polb, Ap3m2, ENSMUSG00000054822, Kat6a, Gm15816, Golga7, Gm45412, Sfrp1, Adam5, Tacc1, ENSMUSG00000110110, Fgfr1, Nsd3, Plpp5, Ash2l, Hgsnat, Fnta, Plpbp, ENSMUSG00000091154, Rnf122,
Nrg1, Ubxn8, Rbpms, Leprotl1, Dusp4, Cldn23, 5430403N17Rik, Gm38414, AI429214, Slc7a2, Mtus1, Cyp4v3, ENSMUSG00000084954, Cfap97, Slc25a4, Vegfc, Spata4, ENSMUSG00000089708, Hand2os1, Galnt7, ENSMUSG00000110289, BC030500, Galntl6, Cpe, Klhl2,
Tma16, Psd3, Lzts1, Zfp964, Zfp869, Cilp2, ENSMUSG00000087408, ENSMUSG00000109523, Crtc1, Crlf1, Kxd1, Fkbp8, Ell, Pik3r2, ENSMUSG00000100691, Kcnn1, ENSMUSG00000020887, Ccdc124, Slc5a5, Mrpl34, Ano8, Niban3, Jak3, Ap1m1, Hmgxb4,
Hmox1, Mcm5, Rasd2, Slc10a7, Rbmxl1, Smad1, ENSMUSG00000094594, Smarca5, Gab1, ENSMUSG00000109587, Tbc1d9, ENSMUSG00000074228, Elmod2, Ptger1, Pkn1, Ddx39a, Adgre5, Misp3, Mir1199, Mri1, Farsa, ENSMUSG00000003812, Mast1, ENSMUSG00000118643, Junb,
Wdr83, Wdr83os, Man2b1, Zfp791, 4921524J17Rik, 1700051O22Rik, Dnaja2, Neto2, Mir8109, Siah1a, ENSMUSG00000074178, Cbln1, Gm2694, Tent4b, Brd7, Nkd1, Nod2, Chd9, Gm6658, ENSMUSG00000110534, Gnao1, Gm30606, Amfr, Nudt21, Ogfod1,
Mt2, Gm45774, Mt1, ENSMUSG00000110524, Psme3ip1, Rspry1, Pllp, Cx3cl1, Ciapin1, Coq9, Adgrg3, Katnb1, Gm31036, Cfap263, Gm31518, Setd6, Cdh11, Gm45277, Bean1, Gm45892, Tk2, Dync1li2, ENSMUSG00000110630, Nae1, Ca7,
Rrad, Gm33023, Phaf1, E2f4, Plekhg4, Tppp3, Hsd11b2, Atp6v0d1, Ripor1, Pard6a, Acd, Enkd1, 4933405L10Rik, Tsnaxip1, Ranbp10, Thap11, Pskh1, Dpep2, Slc7a6, Smpd3, Cdh3, Cog8, Nip7, Terf2, Mir7075,
Psmd7, Cmtr2, Fcsk, Ddx19a, Aars1, Pdpr, Fa2h, Znrf1, Zfp1, Cfdp1, Gabarapl2, Adat1, Kars1, Terf2ip, Nudt7, Cdyl2, Atmin, Cmip, Mlycd, Osgin1, Meak7, Cotl1, Usp10, ENSMUSG00000092329, Zdhhc7,
A130014A01Rik, Cibar2, Clmb, Foxf1, ENSMUSG00000098560, Mthfsd, Foxc2, Gm27030, Gm37497, Banp, Gm27011, Cyba, Trappc2l, Galns, Cbfa2t3, Acsf3, Gm39271, Ankrd11, 2810013P06Rik, Chmp1a, Spata33, Fanca, Def8, Dbndd1, ENSMUSG00000095723,
Rhou, Mir1967, Galnt2, 2310022B05Rik, Fam89a, Trim67, Fsaf1, Gnpat, Egln1, Ntpcr, Gm26759, ENSMUSG00000110498, Tomm20, Gm45746, Gm32856, Alkbh8, Cwf19l2, Gucy1a2, Dcun1d5, Dync2h1, Birc2, Cep126, Arhgap42, Maml2, Cwc15,
Kdm4d, Amotl1, Panx1, Med17, Cep295, Slc36a4, Chordc1, Fbxl12os, Gm48069, Olfm2, Col5a3, Mrpl4, Icam4, Raver1, ENSMUSG00000086016, ENSMUSG00000111497, Keap1, Cdkn2d, Ilf3, Yipf2, Timm29, Smarca4, Spc24, Swsap1, Rgl3,
Zfp653, Gm16845, Gm49318, Ecsit, Pigyl, Bmper, Dpy19l1, Gm47772, Eepd1, Vps26b, Ncapd3, Nfrkb, ENSMUSG00000111468, Fli1, Gm27240, Kirrel3, Tirap, Srpra, Foxred1, Cdon, Slc37a2, Gm48081, Nrgn, Scn3b, Clmp,
Gm16095, Gm48565, Bsx, Mir125b-1, Gm28119, ENSMUSG00000110981, Sorl1, 4930546K05Rik, Sc5d, D630033O11Rik, A030010E16Rik, Nectin1, Mcam, ENSMUSG00000097617, Dpagt1, Slc37a4, ENSMUSG00000060380, Gm47205, Tmem25, Gm48702, Cep164, Pcsk7, Rnf214, Tagln, Cadm1,
Ttc12, Ncam1, Pts, Gm47077, Sdhd, Timm8b, Dlat, 2010007H06Rik, Pou2af3, Arhgap20, Poglut3, Cul5, Gm16124, Rab39a, Slc35f2, Dmxl2, Cib2, Idh3a, Dnaja4, Skic8, Crabp1, Ireb2, Hykk, Psma4, AY074887,
Chrna5, Ube2q2, Fbxo22, Tmem266, Snx33, ENSMUSG00000074284, Man2c1, Man2c1os, Prmt2ip, Ppcdc, Scamp5, Ulk3, Ubl7, Sema7a, Islr2, Insyn1, Cd276, ENSMUSG00000103486, Nptn, Neo1, Adpgk, Bbs4, Hexa, Celf6, Gm47676,
Gm17853, Gm5122, Tle3, Paqr5, Anp32a, Coro2b, Fem1b, Cln6, ENSMUSG00000094201, Map2k5, 2300009A05Rik, Gm16759, Aagab, Iqch, Map2k1, Tipin, Dis3l, Hacd3, Igdcc4, Igdcc3, Parp16, Clpx, Mtfmt, Spg21, Snx22,
Ciao2a, Aph1b, ENSMUSG00000074232, Aph1c, Gm17098, Gm10646, Vps13c, Rora, Polr2m, Myzap, Tcf12, Rfx7, 4930509E16Rik, Prtg, Pygo1, Atosa, Arpp19, Gnb5, ENSMUSG00000111348, Tmod2, Lysmd2, Gm27210, Cilk1, Gm47430, Col12a1,
Senp6, Myo6, Hmgn3, Gm29054, Elovl4, Ttk, Bckdhb, Gm36278, Tent5a, Dop1a, Me1, A330041J22Rik, Snap91, Gm37374, Snhg5, Gm10634, Mthfsl, 9330159M07Rik, Gm26611, Chst2, Gm37805, ENSMUSG00000100825, Trpc1, Gk5, Tfdp2,
Rasa2, C430002N11Rik, Pxylp1, Slc25a36, Cep70, Gm38327, Mras, Dbr1, Dzip1l, Stag1, Cep63, Anapc13, Cpne4, Mrpl3, Atp2c1, Wdr82, Ppm1m, Alas1, Gm33564, Poc1a, Abhd14a, Gm28959, Manf, ENSMUSG00000090207, Dock3,
ENSMUSG00000092963, Hemk1, 6430571L13Rik, Tmem115, Zmynd10, Sema3b, Gnai2, Sema3f, Mst1r, ENSMUSG00000088955, Gmppb, Rnf123, Apeh, Mir191, Wdr6, Prkar2a, Slc26a6, Uqcrc1, Ccdc51, Tma7, Plxnb1, Gm7628, Dhx30, Cspg5, Mir6236,
Nbeal2, Gm42470, Als2cl, Tmie, Mlh1, Epm2aip1, Fbxl2, ENSMUSG00000097821, Trim71, Cmtm7, Itga9, Ctdspl, Gm2415, Plcd1, Dlec1, Xylb, Acvr2b, Exog, 4930516B21Rik, Gorasp1, Ttc21a, Eif1b, D830035M03Rik, Rpl14, ENSMUSG00000110730,
Ulk4, ENSMUSG00000110863, Trak1, Gm47092, Nktr, Zfp445, Tmem42, Gm9856, Gm49323, Limd1, Sacm1l, Wdr45, Gm45208, Tfe3, Slc35a2, Hdac6, Wdr13, Tbc1d25, Porcn, Lancl3, Dynlt3, Gm14493, Bcor, Med14, Gm14634,
Usp9x, Ddx3x, Cask, Rp2, Jade3, Usp11, Timp1, Zfp182, Akap17b, Slc25a5, Steep1, Ube2a, Septin6, Snora69, Rpl39, Zbtb33, C1galt1c1, Stag2, Gm37564, Ocrl, Bcorl1, Elf4, Aifm1, Slc25a14, Rbmx2,
Firre, Rap2c, Mbnl3, Pabir2, Mospd1, Rtl8a, Mmgt1, Slc9a6, Fhl1, Rbmx, Mamld1, Mtm1, Mtmr1, Hmgb3, Zfp185, Zfp275, Haus7, Slc6a8, Pdzd4, Naa10, Renbp, Hcfc1, Irak1, Mir718, Mir5132,
Emd, Fam50a, Slc10a3, Fam3a, Dkc1, Mpp1, Mtcp1, Brcc3, Cmc4, ENSMUSG00000048709, Vbp1, Rab39b, Gm25421, Dxz4, Pls3, Prkx, Prrg1, Tmem47, Gk, Zfx, Eif2s3x, Fam90a1b, Apoo, Spin4, Efnb1,
Pja1, Dlg3, Snx12, Med12, Nono, Taf1, Ogt, Pin4, Rps4x, Cited1, Gm14858, Phka1, Uprt, Atp7a, P2ry10b, Chmp1b2, Tent5d, Brwd3, 2810403D21Rik, Diaph2, Pcdh19, Rpl36a, Armcx4, B230119M05Rik, Armcx6,
Armcx3, Bhlhb9, Tceal9, Fam199x, Radx, Rnf128, Morc4, Rbm41, Mid2, Psmd10, Atg4a, Acsl4, Ammecr1, Vcf2, Maged2, Gnl3l, Fgd1, ENSMUSG00000083379, Huwe1, Ribc1, Smc1a, Iqsec2, Gpr173, 3010001F23Rik, Shroom2,
Mageh1, 9530051G07Rik, Eif1ax, Reps2, Txlng, Ap1s2, Zrsr2, Ca5b, Piga, Ofd1, Trappc2, Rab9, Prps2, Msl3, Hccs, Gm15246
